Cell type: DLCT6b_107, allen brain
Species: Homo sapiens
Database: Human Reference Atlas ASCT+B tables
Located in: cerebral cortex
Organ: allen brain
References: Siletti, Kimberly et al. 2022. "Transcriptomic diversity of cell types across the adult human brain." bioRxiv. https://doi.org/10.1101/2022.10.12.511898; https://doi.org/10.1101/2022.10.12.511898

Gene markers (2):
ITGA11, SYT6
